# histone H4K16 deacetylase activity, NAD-dependent

Organism: Caenorhabditis elegans
Source: Gene Ontology annotations
Aspect: molecular function
Evidence codes: IBA biological aspect of ancestor

Catalysis of the reaction: histone H4 N6-acetyl-L-lysine (position 16) + NAD+ + H2O = histone H4 L-lysine (position 16) + 2''-O-acetyl-ADP-D-ribose + nicotinamide. This reaction transfers an acetyl group attached to a lysine residue in H4K16 to NAD, producing nicotinamide.

Genes annotated directly (1):
- sir-2.1 (NAD-dependent protein deacetylase sir-2.1): enables, IBA

Identifier: GO:0046970
Synonyms: NAD-dependent histone deacetylase activity (H4-K16 specific); NAD-dependent histone H4-K16 deacetylase activity; NAD-dependent histone H4K16 deacetylase activity
Parent terms: is a histone deacetylase activity, NAD-dependent; is a histone H4K deacetylase activity
